# HOXC6 (homeobox C6)

Organism: Homo sapiens
Source: ChEA3 tissue library, skin
Content: genes co-expressed with the factor in samples of this tissue

Co-expressed genes (300):
HOXC8, HOXB2, HOXB5, HOXB3, HOXB8, HOXC4, MC4R, ISLR, LOX, HOXB6, EN1, HOXC5, HSPB6, TIMP2, TGFB1, CYB5R3, HOXB7, HOXB4, HTRA1, TGFBI, PLBD2, APCDD1L, LTBP2, KCNK2, ADAMTSL1,
CREB3L1, NFIX, PCOLCE, TMEM200B, PCDHGC3, RTL5, RCN3, PRKACA, EMILIN1, SCARF2, SYDE1, MLLT1, SIRPA, SSC5D, PENK, VAT1, CDIPT, SRPX, RTL8C, CSF1, MXRA7, MMP2, GRINA, COL6A2, AC009336.19,
ITGA11, LMF2, TMEM119, GREM2, VIM, RP11-834C11.12, ZNF358, VASN, NAGLU, RUSC2, BACE1, SSBP4, CTHRC1, OSR1, SORBS3, AKT1S1, GSC, LRP3, PLPPR2, MGAT4B, WIZ, FAM219A, GAS6, COPZ2, NLGN2,
MMP24OS, KCNK15, PTPRN, ARSA, MTSS2, FGFRL1, COL6A1, PIP5K1C, SP9, SELENON, ADGRA2, RFLNA, FAM180A, FKBP10, NUCB1, SERPINH1, SMPD4, ERGIC1, MGRN1, GNAS, TMEM203, LOXL1, RCAN2, PACS1, MAN2B2,
CDK2AP1, ITGB5, LRP10, ZNF865, OR1J4, FOXD1, MXRA8, LAMP1, CERCAM, C11orf24, TMEM240, PEA15, PIK3R2, SMPD1, RIN3, RRAGA, DOK1, SKI, SLC2A10, RCN1, COL1A1, BGN, MRC2, SLIT3, DYRK1B,
CGB3, ZDHHC1, ARHGDIA, HOXD4, ATF5, CHPF, RECK, GNA11, LRRC32, PCBP4, RAB5C, CAMTA2, RAB3IL1, SH2B1, RP11-76E16.2, PAM, LTBP3, PLPP3, RP4-740C4.5, EHD2, RAB11FIP5, FBRS, AC006987.5, CDK11B, HIBADH,
FBLN2, EFEMP2, JCAD, DMAP1, RIPOR1, FIBIN, TNFSF12, ITGBL1, TAFA5, CCDC80, PLOD3, FN1, CCDC92, STC2, CCN5, MRPL20P1, LAMB2, SCAMP4, IDUA, HOXC9, LRFN3, RP11-216L13.17, COL12A1, ITGA5, PTMS,
CD248, SAMD4B, CRTAP, BBC3, ATP8B2, TMEM47, GNAI2, ZNF582, SIX5, COL5A3, SDF4, MYO1D, ZBTB45, PCGF2, ANKRD34A, VEGFB, COL5A1, SPATA18, CDRT15P14, TNFRSF1A, VSTM4, MVP, CTSA, HSPB7, NPDC1,
COLEC12, EPHX1, NRN1, HCN2, MAPK7, TRIM3, TWIST1, GALR2, ZBTB4, SLC39A13, GDNF, SCAF1, SHISA4, RP11-155G14.1, ARHGEF25, P3H3, DMPK, PPP1R9B, BMP1, MYL9, LOXL2, ANXA6, RFNG, GMCL2, RP11-603B24.2,
LRP1, TWIST2, GPAA1, P3H1, JDP2, ZBTB47, CLIC4P3, CLEC11A, PRAF2, ACKR4, CTC-550B14.1, TOR1B, STS, FAM89B, ZCCHC24, ATN1, CTDNEP1, EPN1, AP2A1, RP5-877J2.1, CCDC106, P4HA3, CTD-2545G14.7, CD81, INPPL1,
TRIM8, POFUT2, PDGFRB, MXD4, ATP5PDP3, GALNT15, HSD17B1P1, GLIS2, TP53I13, GRIN2C, NTNG2, MMP14, HAPLN1, ENG, KRABD3, RP11-402L1.12, BMPER, FOXL2, CD276, PTOV1, NATD1, GAA, CLPTM1, RP11-417N10.5, LRRC41,
MAP2K2, DLGAP4, FUZ, CD151, RP11-366M4.17, SPOCK1, ANGPTL2, MARVELD1, HM13, STK40, RP11-116O11.2, RP11-72H11.1, CUEDC1, TFE3, SF3B4, PCDHGB7, PKN1, KANK2, RP11-601I15.1, RRAS, AC007325.3, AC023491.1, FAM20C, BRI3, RP1-127B20.4
